PRDM13 (PR/SET domain 13)
Homo sapiens, ChEA3 tissue library, innate immunity

Content: genes co-expressed with the factor in samples of this tissue

Co-expressed genes (300):
EFNA2, RSPO2, RPE65, SGIP1, POU4F2, FUBP3, SEC63, TEAD1, RSRC2, MLF1, TKTL1, ARMH4, RPRD1A, SPOCK1, FOXP2, CHRM3, RBM24, PREPL, SLC6A15, EPHA4, SH3BGRL2, ZNRF3, SOCS7, NKAPD1, ADAMTS20,
PRPF38A, AFAP1, TRA2A, SCN8A, LIPG, PCDHA11, PPFIA3, FGF2, PNN, MAGI2, AASS, UBFD1, UNC119B, UBE2O, RHBDL3, PTPRK, ASAP2, MATCAP2, JMY, HSPA4L, CCDC181, TNKS, SEMA3D, CDK6, TCEAL7,
KAT6A, KLHDC9, PCDH17, WIF1, ZNF711, JAM3, ELAVL3, NHLH1, IRS1, RNASEH1P1, SERBP1, NPTX2, CACNA1B, KDM5B, NEUROD4, ZIC5, EIF4A2, CFAP45, METAP2, NECTIN3, HSPA12A, PCLO, TOX3, TSPYL4, FAM168B,
LRFN5, CDKL2, AXIN2, FAT1, LRP6, UST, WASF1, RFX3, ZNF536, KIDINS220, USP31, CNTN2, ADGRA3, RSF1, PLCH1, DCC, YWHAE, CDR1, LRCH2, HS6ST2, C1orf198, GUCY1A2, FSTL5, NEK11, MID1,
TAGLN3, ZFYVE9, RELN, GPRASP3, MAP7D2, NAP1L1P1, NEUROG2, NLGN4Y, CC2D2A, EFNB2, SOX9, ZNF532, ODAD4, DNALI1, LRRC4C, TMEM200C, IFT54, DTX3, PYGO1, SCAND3, PTPN21, TMTC2, RND3, FXR1, CANX,
CDO1, MEX3B, ZNF385D, MKRN3, WDR47, TMEM151B, ARHGAP39, PTPRG, HNRNPH3, PDE1C, PCDH10, CAP2, IGFBPL1, CIMAP3, CADM3, MTX3, CLVS2, CFAP210, FAM184A, DLG3, GRIN2D, RFTN2, YES1, THSD7A, ZIC3,
WNT3, PCDH7, TMEM47, DACH1, SYNCRIP, KCNN3, CDK5R1, SULT4A1, PCDHB2, ZFHX4, TRIM2, IRX5, NSD3, YAP1, DRC1, ROBO1, SLC8A2, CLSTN2, SMC3, ZNF521, ADCY6, CXXC4, PCYT1B, PCDH15, ELAVL2,
ADCY8, GPRASP2, FAT4, IL17D, NBEA, DZIP1, TNRC6C, CACHD1, PAX3, PEG3, POU3F4, CMTM4, TSPAN18, MMP15, SOX4, ERBB4, MPDZ, AFDN, GABRB3, LSM14A, TJP1, BICD1, PUM1, GJC1, ADGRV1,
KIF21B, KMT5B, PPP1R9A, VGLL3, KLHL23, CACNA1E, YLPM1, UBE2QL1, SEPTIN11, CHD7, MAGI1, PFN2, ZDBF2, EML5, FGFR3, NCBP2, NALF2, CADM2, FIGN, PCDHA6, MAP6, TRPC1, GREB1L, ZKSCAN1, PLP1,
TFAP2B, MARCHF6, CH17-140K24.5, GPM6B, RND2, NOS1AP, FGFBP3, ABAT, TARDBP, ADGRL3, SETBP1, CFAP43, CDH10, HCN4, NOL4, PDZRN3, EPHA5, SCN3A, PCDHB5, PIK3R3, DTNA, TCEAL5, FZD3, SREK1, TMEFF2,
BHLHE22, MYEF2, PREX2, RCN2, GLI3, NFIB, CRISPLD1, MAP4K4, ESF1, DACT1, TSPAN6, APBA2, COL25A1, TMEFF1, TACR3, NF1, MTSS2, MASP1, GRIA3, PCDH18, NR2F2, PHF21B, ADGRL2, ABI2, SLC4A8,
FREM2, UNC5D, FOXJ3, ROBO2, SLC10A4, RIMS1, NUDT10, SCRN1, LRATD2, NUDT3, EDNRB, RABGAP1, ADAM22, NREP, LUC7L2, TTYH1, OGA, LRRN3, GSK3B, FAM171B, CAND2, DBN1, WNK3, DYNC2H1, MTCL3
